Transcription factor: TOX4 (TOX high mobility group box family member 4)
Species: Homo sapiens
Database: TransmiR v3, ChIP-seq

Level 1: binding at a predicted promoter (155):
hsa-mir-5684 hsa-mir-4793 hsa-mir-1184-1 hsa-mir-26a-1 hsa-mir-6777 hsa-mir-563 hsa-mir-3178 hsa-mir-3180-1 hsa-mir-7114 hsa-mir-6871 hsa-mir-16-1 hsa-mir-10398 hsa-mir-4796 hsa-mir-27b hsa-mir-548s hsa-mir-6886 hsa-mir-4732 hsa-mir-548n hsa-mir-1538 hsa-mir-219a-1 hsa-mir-4678 hsa-mir-5004 hsa-mir-3913-2 hsa-mir-4710 hsa-mir-9903
hsa-mir-4747 hsa-mir-4784 hsa-mir-4754 hsa-mir-4687 hsa-mir-6784 hsa-mir-3155a hsa-mir-4669 hsa-mir-3692 hsa-mir-10394 hsa-mir-6131 hsa-mir-3193 hsa-mir-6511a-2 hsa-mir-3180-5 hsa-mir-5087 hsa-mir-12136 hsa-mir-7854 hsa-mir-6754 hsa-mir-4795 hsa-mir-3202-1 hsa-mir-568 hsa-mir-6810 hsa-mir-3184 hsa-mir-4999 hsa-mir-3675 hsa-mir-12122
hsa-mir-4486 hsa-mir-4716 hsa-mir-1302-2 hsa-mir-661 hsa-mir-3913-1 hsa-mir-1179 hsa-mir-33b hsa-mir-5692c-2 hsa-mir-6073 hsa-mir-4660 hsa-mir-5188 hsa-mir-5584 hsa-mir-6505 hsa-mir-6077 hsa-mir-12128 hsa-mir-15a hsa-mir-564 hsa-mir-4522 hsa-mir-548f-3 hsa-mir-5787 hsa-mir-4530 hsa-mir-4508 hsa-mir-10392 hsa-mir-6883 hsa-mir-1225
hsa-mir-7-2 hsa-mir-6740 hsa-mir-1843 hsa-mir-8075 hsa-mir-6849 hsa-mir-3678 hsa-mir-6721 hsa-mir-4804 hsa-mir-3124 hsa-mir-4489 hsa-mir-4442 hsa-mir-6736 hsa-mir-3180-2 hsa-mir-10397 hsa-mir-7703 hsa-mir-8072 hsa-mir-6796 hsa-mir-3609 hsa-mir-632 hsa-mir-7155 hsa-mir-939 hsa-mir-570 hsa-mir-5194 hsa-mir-5696 hsa-mir-21
hsa-mir-4746 hsa-mir-4802 hsa-mir-6129 hsa-mir-629 hsa-mir-4757 hsa-mir-26b hsa-mir-4712 hsa-mir-8076 hsa-mir-4667 hsa-mir-4496 hsa-mir-1302-10 hsa-mir-339 hsa-mir-10395 hsa-mir-639 hsa-mir-1288 hsa-mir-3613 hsa-mir-6504 hsa-mir-5688 hsa-mir-2861 hsa-mir-3143 hsa-mir-185 hsa-mir-4520-2 hsa-mir-1271 hsa-mir-451a hsa-mir-4733
hsa-mir-1234 hsa-mir-8063 hsa-mir-4638 hsa-mir-5693 hsa-mir-4435-1 hsa-mir-6081 hsa-mir-6893 hsa-mir-6842 hsa-mir-6859-2 hsa-mir-3188 hsa-mir-6770-2 hsa-mir-6529 hsa-mir-24-1 hsa-mir-3960 hsa-mir-12119 hsa-mir-23b hsa-mir-1302-3 hsa-mir-651 hsa-mir-144 hsa-mir-3134 hsa-mir-4325 hsa-mir-4728 hsa-mir-3180-3 hsa-mir-10399 hsa-mir-12127
hsa-mir-3661 hsa-mir-146b hsa-mir-4488 hsa-mir-3928 hsa-mir-197

Level 2: binding at a promoter supported by high-throughput data (466):
hsa-let-7a-1, hsa-let-7d, hsa-let-7f-1, hsa-let-7f-2, hsa-let-7g, hsa-let-7i, hsa-mir-101-2, hsa-mir-103a-1, hsa-mir-103a-2, hsa-mir-106b, hsa-mir-1178, hsa-mir-1180, hsa-mir-1181, hsa-mir-1183, hsa-mir-1226, hsa-mir-1227, hsa-mir-1236, hsa-mir-1238, hsa-mir-1244-1, hsa-mir-1248, hsa-mir-1254-1, hsa-mir-1255a, hsa-mir-1255b-2, hsa-mir-1256, hsa-mir-1273d,
hsa-mir-1277, hsa-mir-1278, hsa-mir-128-1, hsa-mir-1281, hsa-mir-1285-1, hsa-mir-1289-1, hsa-mir-1290, hsa-mir-1291, hsa-mir-1292, hsa-mir-1293, hsa-mir-1296, hsa-mir-1302-4, hsa-mir-1303, hsa-mir-1304, hsa-mir-1306, hsa-mir-1307, hsa-mir-130b, hsa-mir-1322, hsa-mir-1343, hsa-mir-140, hsa-mir-148a, hsa-mir-148b, hsa-mir-151a, hsa-mir-1537, hsa-mir-1539,
hsa-mir-15b, hsa-mir-16-2, hsa-mir-17, hsa-mir-186, hsa-mir-188, hsa-mir-18a, hsa-mir-1909, hsa-mir-191, hsa-mir-1913, hsa-mir-1914, hsa-mir-19a, hsa-mir-19b-1, hsa-mir-20a, hsa-mir-22, hsa-mir-2277, hsa-mir-2278, hsa-mir-2467, hsa-mir-25, hsa-mir-2909, hsa-mir-301a, hsa-mir-301b, hsa-mir-3064, hsa-mir-30b, hsa-mir-30c-1, hsa-mir-30d,
hsa-mir-30e, hsa-mir-3115, hsa-mir-3121, hsa-mir-3122, hsa-mir-3128, hsa-mir-3130-2, hsa-mir-3132, hsa-mir-3133, hsa-mir-3136, hsa-mir-3137, hsa-mir-3140, hsa-mir-3146, hsa-mir-3150a, hsa-mir-3153, hsa-mir-3157, hsa-mir-3158-1, hsa-mir-3160-1, hsa-mir-3162, hsa-mir-3163, hsa-mir-3164, hsa-mir-3165, hsa-mir-3176, hsa-mir-3177, hsa-mir-3179-1, hsa-mir-3179-4,
hsa-mir-3181, hsa-mir-3189, hsa-mir-3192, hsa-mir-3198-2, hsa-mir-3199-2, hsa-mir-32, hsa-mir-320a, hsa-mir-320b-2, hsa-mir-324, hsa-mir-33a, hsa-mir-340, hsa-mir-3605, hsa-mir-3607, hsa-mir-361, hsa-mir-3610, hsa-mir-3611, hsa-mir-3614, hsa-mir-3618, hsa-mir-362, hsa-mir-3620, hsa-mir-3651, hsa-mir-3652, hsa-mir-3653, hsa-mir-3654, hsa-mir-3655,
hsa-mir-3656, hsa-mir-3658, hsa-mir-3662, hsa-mir-3667, hsa-mir-3677, hsa-mir-3680-1, hsa-mir-3680-2, hsa-mir-3684, hsa-mir-3691, hsa-mir-378j, hsa-mir-3909, hsa-mir-3912, hsa-mir-3916, hsa-mir-3917, hsa-mir-3922, hsa-mir-3939, hsa-mir-3940, hsa-mir-3941, hsa-mir-3942, hsa-mir-3944, hsa-mir-423, hsa-mir-425, hsa-mir-4258, hsa-mir-4263, hsa-mir-4315-1,
hsa-mir-4315-2, hsa-mir-4326, hsa-mir-4434, hsa-mir-4438, hsa-mir-4440, hsa-mir-4441, hsa-mir-4444-1, hsa-mir-4448, hsa-mir-4449, hsa-mir-4453, hsa-mir-4458, hsa-mir-4459, hsa-mir-4467, hsa-mir-4470, hsa-mir-4479, hsa-mir-449a, hsa-mir-449b, hsa-mir-449c, hsa-mir-4504, hsa-mir-4511, hsa-mir-4512, hsa-mir-4515, hsa-mir-4517, hsa-mir-4519, hsa-mir-4523,
hsa-mir-4534, hsa-mir-454, hsa-mir-4633, hsa-mir-4639, hsa-mir-4642, hsa-mir-4644, hsa-mir-4646, hsa-mir-4647, hsa-mir-4651, hsa-mir-4653, hsa-mir-4655, hsa-mir-4657, hsa-mir-4658, hsa-mir-4659a, hsa-mir-4663, hsa-mir-4666a, hsa-mir-4677, hsa-mir-4680, hsa-mir-4685, hsa-mir-4690, hsa-mir-4691, hsa-mir-4695, hsa-mir-4706, hsa-mir-4707, hsa-mir-4709,
hsa-mir-4720, hsa-mir-4721, hsa-mir-4723, hsa-mir-4727, hsa-mir-4730, hsa-mir-4738, hsa-mir-4742, hsa-mir-4744, hsa-mir-4745, hsa-mir-4748, hsa-mir-4749, hsa-mir-4750, hsa-mir-4751, hsa-mir-4753, hsa-mir-4755, hsa-mir-4761, hsa-mir-4765, hsa-mir-4769, hsa-mir-4771-2, hsa-mir-4775, hsa-mir-4779, hsa-mir-4781, hsa-mir-4782, hsa-mir-4800, hsa-mir-4803,
hsa-mir-484, hsa-mir-486-1, hsa-mir-499a, hsa-mir-5000, hsa-mir-5001, hsa-mir-5009, hsa-mir-500a, hsa-mir-500b, hsa-mir-501, hsa-mir-502, hsa-mir-5047, hsa-mir-5088, hsa-mir-5089, hsa-mir-5090, hsa-mir-5091, hsa-mir-5094, hsa-mir-5187, hsa-mir-5189, hsa-mir-532, hsa-mir-544b, hsa-mir-548a-3, hsa-mir-548ac, hsa-mir-548al, hsa-mir-548aw, hsa-mir-548ax,
hsa-mir-548d-1, hsa-mir-548e, hsa-mir-548h-3, hsa-mir-548k, hsa-mir-548l, hsa-mir-548o-2, hsa-mir-548u, hsa-mir-550a-1, hsa-mir-550a-2, hsa-mir-553, hsa-mir-554, hsa-mir-555, hsa-mir-558, hsa-mir-5582, hsa-mir-5585, hsa-mir-5587, hsa-mir-562, hsa-mir-567, hsa-mir-569, hsa-mir-5690, hsa-mir-5695, hsa-mir-5697, hsa-mir-5706, hsa-mir-579, hsa-mir-580,
hsa-mir-581, hsa-mir-583, hsa-mir-586, hsa-mir-588, hsa-mir-589, hsa-mir-591, hsa-mir-593, hsa-mir-597, hsa-mir-6075, hsa-mir-6079, hsa-mir-609, hsa-mir-611, hsa-mir-612, hsa-mir-6125, hsa-mir-6133, hsa-mir-616, hsa-mir-623, hsa-mir-624, hsa-mir-626, hsa-mir-627, hsa-mir-628, hsa-mir-630, hsa-mir-635, hsa-mir-636, hsa-mir-637,
hsa-mir-638, hsa-mir-640, hsa-mir-641, hsa-mir-643, hsa-mir-644a, hsa-mir-647, hsa-mir-648, hsa-mir-6501, hsa-mir-6506, hsa-mir-6508, hsa-mir-6509, hsa-mir-6511a-1, hsa-mir-6511b-1, hsa-mir-6512, hsa-mir-6514, hsa-mir-6515, hsa-mir-6516, hsa-mir-658, hsa-mir-659, hsa-mir-660, hsa-mir-664a, hsa-mir-664b, hsa-mir-671, hsa-mir-6719, hsa-mir-6726,
hsa-mir-6727, hsa-mir-6728, hsa-mir-6729, hsa-mir-6733, hsa-mir-6735, hsa-mir-6739, hsa-mir-6741, hsa-mir-6743, hsa-mir-6746, hsa-mir-6747, hsa-mir-6748, hsa-mir-6749, hsa-mir-6750, hsa-mir-6751, hsa-mir-6752, hsa-mir-6755, hsa-mir-6758, hsa-mir-6759, hsa-mir-6761, hsa-mir-6762, hsa-mir-6764, hsa-mir-6766, hsa-mir-6767, hsa-mir-6768, hsa-mir-6769a,
hsa-mir-6770-1, hsa-mir-6770-3, hsa-mir-6776, hsa-mir-6778, hsa-mir-6780a, hsa-mir-6780b, hsa-mir-6781, hsa-mir-6783, hsa-mir-6785, hsa-mir-6786, hsa-mir-6789, hsa-mir-6790, hsa-mir-6791, hsa-mir-6793, hsa-mir-6797, hsa-mir-6798, hsa-mir-6799, hsa-mir-6800, hsa-mir-6801, hsa-mir-6802, hsa-mir-6803, hsa-mir-6804, hsa-mir-6805, hsa-mir-6806, hsa-mir-6807,
hsa-mir-6812, hsa-mir-6816, hsa-mir-6817, hsa-mir-6818, hsa-mir-6819, hsa-mir-6820, hsa-mir-6821, hsa-mir-6822, hsa-mir-6823, hsa-mir-6824, hsa-mir-6825, hsa-mir-6826, hsa-mir-6831, hsa-mir-6832, hsa-mir-6833, hsa-mir-6834, hsa-mir-6835, hsa-mir-6836, hsa-mir-6837, hsa-mir-6839, hsa-mir-6840, hsa-mir-6844, hsa-mir-6846, hsa-mir-6847, hsa-mir-6848,
hsa-mir-6850, hsa-mir-6851, hsa-mir-6852, hsa-mir-6853, hsa-mir-6854, hsa-mir-6855, hsa-mir-6856, hsa-mir-6857, hsa-mir-6859-1, hsa-mir-6859-3, hsa-mir-6861, hsa-mir-6862-1, hsa-mir-6862-2, hsa-mir-6864, hsa-mir-6865, hsa-mir-6866, hsa-mir-6868, hsa-mir-6869, hsa-mir-6873, hsa-mir-6874, hsa-mir-6875, hsa-mir-6877, hsa-mir-6878, hsa-mir-6879, hsa-mir-6882,
hsa-mir-6884, hsa-mir-6885, hsa-mir-6889, hsa-mir-6890, hsa-mir-6894, hsa-mir-6895, hsa-mir-7-1, hsa-mir-7106, hsa-mir-7109, hsa-mir-7110, hsa-mir-7111, hsa-mir-7113, hsa-mir-7161, hsa-mir-761, hsa-mir-762, hsa-mir-769, hsa-mir-7705, hsa-mir-7851, hsa-mir-7974, hsa-mir-7976, hsa-mir-8055, hsa-mir-8066, hsa-mir-8077, hsa-mir-8086, hsa-mir-877,
hsa-mir-922, hsa-mir-92a-1, hsa-mir-92b, hsa-mir-93, hsa-mir-933, hsa-mir-937, hsa-mir-940, hsa-mir-941-1, hsa-mir-941-2, hsa-mir-941-3, hsa-mir-941-4, hsa-mir-941-5, hsa-mir-942, hsa-mir-943, hsa-mir-95, hsa-mir-98
